Organism: Mus musculus
Source: miEAA, GO Annotations indirect mature

microRNAs (34):
- mmu-let-7b-5p
- mmu-miR-124-3p
- mmu-miR-129-5p
- mmu-miR-141-3p
- mmu-miR-155-5p
- mmu-miR-17-5p
- mmu-miR-185-5p
- mmu-miR-1892
- mmu-miR-19b-3p
- mmu-miR-1b-3p
- mmu-miR-200a-3p
- mmu-miR-200c-3p
- mmu-miR-203-5p
- mmu-miR-223-3p
- mmu-miR-301b-3p
- mmu-miR-30e-5p
- mmu-miR-324-3p
- mmu-miR-329-3p
- mmu-miR-3473a
- mmu-miR-362-3p
- mmu-miR-434-3p
- mmu-miR-466f-3p
- mmu-miR-466i-3p
- mmu-miR-466m-3p
- mmu-miR-466o-3p
- mmu-miR-5101
- mmu-miR-541-5p
- mmu-miR-680
- mmu-miR-690
- mmu-miR-741-3p
- mmu-miR-7a-5p
- mmu-miR-7b-5p
- mmu-miR-882
- mmu-miR-9-5p

microRNA set: cell morphogenesis involved in differentiation (GO:0000904)
